# set9

Organism: Homo sapiens
Source: Harmonizome dataset GeneRIF Biological Term Annotations
Set type: biological term
Association: gene-biological term associations from literature-supported statements describing functions of genes
Measurement: association by literature curation

Genes (8):
RELA KDM1A FOXO3 SETD7 AR KAT2B E2F1 STAT3
